Organism: Rattus norvegicus
Source: Rat Genome Database disease ontology annotations
Evidence codes: IMP mutant phenotype; ISO sequence orthology

Genes annotated directly (3):
- Vdr<em2Thka>: treatment, IMP PMID:32231239
- Vdr (vitamin D receptor): ISO from CTD; ISO from OMIM; ISO from ClinVar PMID:10204116; 4 more | treatment, IMP PMID:32231239; ISO PMID:24693968
- Vdr<em1Thka>: treatment, IMP PMID:32231239

Disease: vitamin D-dependent rickets type 2A
A vitamin D-dependent rickets that is characterized by abnormally high levels of calcitriol and that has material basis in mutation in the gene encoding the vitamin D receptor (VDR) on chromosome 12q.
Identifier: DOID:0080884
Synonyms: generalized resistance to 1,25-dihydroxyvitamin D; HVDRR; hypocalcemic vitamin D-resistant rickets; PDDR IIA; Pseudovitamin D-Deficiency, Type IIA; rickets-alopecia syndrome
Parent terms: is a autosomal recessive disease; is a vitamin D-dependent rickets
